Transcription factor: PRDM10 (PR/SET domain 10)
Species: Homo sapiens
Database: ChEA3 tissue library, breast
Content: genes co-expressed with the factor in samples of this tissue

Co-expressed genes (300):
RPN1, CHCHD4P5, RABGEF1, SYF2P1, IFNA5, TOMM22P3, PRSS3P5, RP11-347H15.6, RP11-113D6.3, OR10B1P, RP11-788A1.1, CTBP2P3, RPL6P2, PITX3, WBP1LP11, RPL30P6, RP11-758I14.2, AC016696.1, RPL12P40, RP11-12D5.3, SOX21, KRTAP9-12P, IGHV3-54, RP11-457P14.6, TSEN15P3,
CNN2P1, RP11-158C21.2, RPL12P45, SDHCP1, HTR1A, KRTAP12-4, FTLP16, FKBP4P8, RP4-620E11.5, RP1-144C9.2, JPH3, MYO1H, RP11-350E12.5, OR7E97P, ZACNP1, SLC6A18, CLIC4P3, AC006326.3, RP11-643N23.2, H1-7, PPY, AC114783.1, OR7A10, REM2, RP5-1014O16.1,
NAP1L4P2, OR5F2P, SLC22A11, KCNV2, SLC66A2P1, RP11-136I13.1, RPL23AP3, RP11-139E19.2, CD300C, RP6-29D12.2, AL356806.3, KRT18P14, RP11-328P23.2, PRM2, RPL36AP33, KRTAP10-12, KRT3, PSMA3P1, OR10H5, OR2J3, IL27, CFL1P8, TRBV29OR9-2, OR51A5P, SOX3,
HMGN2P21, GEMIN8P3, RP11-832N8.1, RPL12P18, MTND4P8, TRGV5P, TSEN2P1, GSTM2P1, OR13J1, LETM1P2, RP11-566K19.8, GPHB5, OR6C75, RP11-368M16.6, GLRA4, ACTL7A, TEX44, CYCSP40, CYCSP44, RPL23AP83, KRT35, CDH16, OR5M3, DEFT1P, SPATA31F3,
GK2, FAM25BP, AC005255.6, FKBP4P7, RP11-320P11.1, ERVW-2, RP11-216M21.8, TMEM59L, PAICSP2, LRRC3C, PRM3, MYBPC3, OR2AG2, ASIP, RP11-629P16.1, RPL17P35, RPSAP65, TRBV7-2, OR8D2, SLC29A4P1, PHOX2A, RP4-673D20.3, OR6L1P, SLC5A11, MBL3P,
QRFP, RP11-160N1.8, LCN8, RP11-388E23.3, ZNRF4, TMEM38A, SLC25A5P9, OR7H1P, RP11-535I24.2, ATP6V1E1P1, TRBV20OR9-2, SUPT20HL1, OR7E19P, CNIH2, RP11-336N8.2, MAPKAPK5P1, KIF4B, C20orf202, RP11-415K20.1, RAB6B, RP11-374M1.10, CTD-2571E19.3, RP11-767C4.1, GS1-388B5.3, DPF1,
RP11-814E24.3, EGLN1P1, TRBV10-3, TNP2, MAFA, SAGE3P, OR8R1P, GAST, RPS17P8, RP11-146D12.5, C11orf87, SCRT1, FTLP4, CTD-2021A8.2, CDV3P1, TNFRSF8, DKKL1P1, RPL12P43, OR14K1, KIR2DS4, CTD-2195M18.2, RP1-95L4.4, TARS2P1, RP11-340I6.5, CDRT15,
SLC6A2, OR9Q2, RP11-561N12.5, PHKG1P2, MAGEE2, RP11-77O7.1, RP11-364M6.1, NYNRIN, RP11-203F10.1, STOML1, ADGRB2, NKX6-1, SLX9P3, RPL23AP72, CTD-2026D23.1, SLC25A47P1, CCDC63, OR7E154P, CYP11B2, PPP2R2B, ABCC6P2, OR51V1, RPL35AP35, CICP11, YPEL4,
RP1-319M7.2, RP4-593M8.1, AC012354.8, RPL23AP41, CHCT1, SIGLEC20P, RP11-1166P10.6, RUNDC3B, ZSCAN1, ESPNL, GPR148, TRIM60P19, RP11-555K2.2, BHLHE23, SRRM4, RP4-756H11.4, DBX1, IGHV1-24, BSN, PAICSP3, RCC2P4, GPC5, TEX26, ARF1P3, CTD-2587H24.1,
ALG1L12P, VPS37D, ABC12-47964100C23.1, HNRNPDLP4, TPT1P8, CD40, HPS3, APOBR, SCN2B, USP17L5, RPS2P1, TRBV11-3, RP11-639F1.3, PROK1, RPL23AP12, OR8A1, RP11-740N7.4, OR2Y1, TEX13D, RP11-478C1.8, NPAS4, ALX1, RP11-385J1.3, RP11-613E4.4, FGD2,
ATP5MC2P1, FAM166AP10, DOCK11P1, ZNF41, CCM2L, RP11-344N17.12, HMGB3P23, RP11-77K12.5, AKAP10, RP5-1042K10.12, ISM2, NTN1, DNAH17, PRPF40B, ERP29P1, SUMO2P3, DCAF17, LUZP2, CIB4, RP11-568K15.2, MTATP6P14, RP11-219H23.2, HGH1, ABHD17AP9, SLC22A25,
SLC25A6P1, RP11-149F8.4, GARIN5B, GPR142, FAM153CP, OR51T1, AC118758.1, TMEM179, SEPTIN7P1, RP11-172C16.4, ASMT, CD101, CTD-2267D19.7, RPL5P11, RP11-497H16.7, AMTN, ZNF584, OR7A15P, OR7M1P, OR1E1, RP11-86K22.1, PCMTD1P2, OR4C11, MPDU1, OR10Q2P
